# citrate transmembrane transporter activity

Organism: Bos taurus
Source: Gene Ontology annotations
Aspect: molecular function
Evidence codes: IBA biological aspect of ancestor; IEA electronic annotation

Enables the transfer of citrate, 2-hydroxy-1,2,3-propanetricarboxylate, from one side of a membrane to the other.

Genes annotated directly (2):
- SLC13A2 (solute carrier family 13 member 2): enables, IEA
- SLC13A5 (solute carrier family 13 member 5): enables, IBA; IEA

Further genes annotated to more specific terms (1):
- SLC25A1 (solute carrier family 25 member 1)

Identifier: GO:0015137
Parent terms: is a tricarboxylic acid transmembrane transporter activity
Child terms with annotated genes: citrate secondary active transmembrane transporter activity (1)
